# histone H4K20 methyltransferase activity

Organism: Dictyostelium discoideum
Source: Gene Ontology annotations
Aspect: molecular function
Evidence codes: IBA biological aspect of ancestor

Catalysis of the reaction: S-adenosyl-L-methionine + histone H4 L-lysine (position 20) = S-adenosyl-L-homocysteine + histone H4 N6-methyl-L-lysine (position 20). This reaction is the addition of a methyl group to the lysine residue at position 20 of the histone H4 protein.

Genes annotated directly (3):
- DDB_G0287857 (hypothetical protein): enables, IBA
- DDB_G0293294 (hypothetical protein): enables, IBA
- DDB_G0294595 (MYND-type zinc finger-containing protein): enables, IBA

Identifier: GO:0042799
Synonyms: histone H4 lysine 20-specific methyltransferase activity; histone H4K20 methylation; histone lysine N-methyltransferase activity (H4-K20 specific); histone methylase activity (H4-K20 specific); histone methyltransferase activity (H4-K20 specific); histone-H4K20 methyltransferase activity
Parent terms: is a protein-lysine N-methyltransferase activity; is a histone H4 methyltransferase activity
